Organism: Homo sapiens
Source: Harmonizome dataset DisGeNET Gene-Disease Associations
Set type: disease
Association: gene-disease associations curated from genetic association studies
Measurement: genetic association by data aggregation from genome-wide association and other genetic association studies

Genes (133):
- FOXA1 (forkhead box A1)
- ALDH1A1 (aldehyde dehydrogenase 1 family member A1)
- AHR (aryl hydrocarbon receptor)
- RECQL (RecQ like helicase)
- CHEK1 (checkpoint kinase 1)
- PIP (prolactin induced protein)
- TICAM2 (TIR domain containing adaptor molecule 2)
- ZNRD2 (zinc ribbon domain containing 2)
- CCND1 (cyclin D1)
- CD24 (CD24 molecule)
- CDKN2C (cyclin dependent kinase inhibitor 2C)
- KRAS (KRas proto-oncogene, GTPase)
- DCTN6 (dynactin subunit 6)
- PON1 (paraoxonase 1)
- CDH13 (cadherin 13)
- MMP9 (matrix metallopeptidase 9)
- GLI1 (GLI family zinc finger 1)
- TCF7L2 (transcription factor 7 like 2)
- CD274 (CD274 molecule)
- HMMR (hyaluronan mediated motility receptor)
- IFI27 (interferon alpha inducible protein 27)
- RAD54B (RAD54 homolog B)
- TMPO (thymopoietin)
- SLC52A1 (solute carrier family 52 member 1)
- WNT3A (Wnt family member 3A)
- STC2 (stanniocalcin 2)
- TOX3 (TOX high mobility group box family member 3)
- MAP3K10 (mitogen-activated protein kinase kinase kinase 10)
- MSH2 (mutS homolog 2)
- ASCC1 (activating signal cointegrator 1 complex subunit 1)
- PGLS (6-phosphogluconolactonase)
- CCNE2 (cyclin E2)
- BCL2 (BCL2 apoptosis regulator)
- MT1A (metallothionein 1A)
- ALDH18A1 (aldehyde dehydrogenase 18 family member A1)
- CAV1 (caveolin 1)
- EZR (ezrin)
- LUM (lumican)
- MUC1 (mucin 1, cell surface associated)
- ERBB2 (erb-b2 receptor tyrosine kinase 2)
- NTRK1 (neurotrophic receptor tyrosine kinase 1)
- IGF1R (insulin like growth factor 1 receptor)
- SRARP (steroid receptor associated and regulated protein)
- GPER1 (G protein-coupled estrogen receptor 1)
- STAC2 (SH3 and cysteine rich domain 2)
- SHC1 (SHC adaptor protein 1)
- MELK (maternal embryonic leucine zipper kinase)
- F3 (coagulation factor III, tissue factor)
- MPST (mercaptopyruvate sulfurtransferase)
- ERCC1 (ERCC excision repair 1, endonuclease non-catalytic subunit)
- KLK8 (kallikrein related peptidase 8)
- ZNF121 (zinc finger protein 121)
- CHEK2 (checkpoint kinase 2)
- CD40 (CD40 molecule)
- FOXM1 (forkhead box M1)
- GDE1 (glycerophosphodiester phosphodiesterase 1)
- BRCA1 (BRCA1 DNA repair associated)
- MAP3K1 (mitogen-activated protein kinase kinase kinase 1)
- HJURP (Holliday junction recognition protein)
- PTK2B (protein tyrosine kinase 2 beta)
- AGTR1 (angiotensin II receptor type 1)
- CCL28 (C-C motif chemokine ligand 28)
- AKT1 (AKT serine/threonine kinase 1)
- TP53 (tumor protein p53)
- RETN (resistin)
- IL19 (interleukin 19)
- SOX10 (SRY-box transcription factor 10)
- H6PD (hexose-6-phosphate dehydrogenase/glucose 1-dehydrogenase)
- ACACA (acetyl-CoA carboxylase alpha)
- VEGFA (vascular endothelial growth factor A)
- LEPR (leptin receptor)
- NUP43 (nucleoporin 43)
- PIK3CA (phosphatidylinositol-4,5-bisphosphate 3-kinase catalytic subunit alpha)
- IMP3 (IMP U3 small nucleolar ribonucleoprotein 3)
- CXCL8 (C-X-C motif chemokine ligand 8)
- CASP7 (caspase 7)
- FGFR1 (fibroblast growth factor receptor 1)
- MSTO1 (misato mitochondrial distribution and morphology regulator 1)
- CA9 (carbonic anhydrase 9)
- PTEN (phosphatase and tensin homolog)
- PGR (progesterone receptor)
- VIM (vimentin)
- IKZF3 (IKAROS family zinc finger 3)
- MMP2 (matrix metallopeptidase 2)
- PARP1 (poly(ADP-ribose) polymerase 1)
- PSMD9 (proteasome 26S subunit, non-ATPase 9)
- CDK4 (cyclin dependent kinase 4)
- PHLPP2 (PH domain and leucine rich repeat protein phosphatase 2)
- CDKN2A (cyclin dependent kinase inhibitor 2A)
- ELF5 (E74 like ETS transcription factor 5)
- BTG2 (BTG anti-proliferation factor 2)
- MKI67 (marker of proliferation Ki-67)
- MIIP (migration and invasion inhibitory protein)
- DDX5 (DEAD-box helicase 5)
- CCR3 (C-C motif chemokine receptor 3)
- EGFR (epidermal growth factor receptor)
- LMO2 (LIM domain only 2)
- FGFR2 (fibroblast growth factor receptor 2)
- HIF1A (hypoxia inducible factor 1 subunit alpha)
- PEBP1 (phosphatidylethanolamine binding protein 1)
- PPARGC1B (PPARG coactivator 1 beta)
- FLT1 (fms related receptor tyrosine kinase 1)
- EGF (epidermal growth factor)
- NELFB (negative elongation factor complex member B)
- TOP2A (DNA topoisomerase II alpha)
- STC1 (stanniocalcin 1)
- GSTP1 (glutathione S-transferase pi 1)
- MAOA (monoamine oxidase A)
- FASN (fatty acid synthase)
- TOR4A (torsin family 4 member A)
- PLCG1 (phospholipase C gamma 1)
- CYP7B1 (cytochrome P450 family 7 subfamily B member 1)
- SLC2A1 (solute carrier family 2 member 1)
- CIC (capicua transcriptional repressor)
- TMED7 (transmembrane p24 trafficking protein 7)
- ARHGEF7 (Rho guanine nucleotide exchange factor 7)
- SLC5A7 (solute carrier family 5 member 7)
- ESR1 (estrogen receptor 1)
- GATA3 (GATA binding protein 3)
- GLS (glutaminase)
- FOXO3 (forkhead box O3)
- PPP4C (protein phosphatase 4 catalytic subunit)
- CHUK (component of inhibitor of nuclear factor kappa B kinase complex)
- SPARC (secreted protein acidic and cysteine rich)
- NFKB1 (nuclear factor kappa B subunit 1)
- ANXA3 (annexin A3)
- VAPB (VAMP associated protein B and C)
- TGFBR2 (transforming growth factor beta receptor 2)
- GLCE (glucuronic acid epimerase)
- LOX (lysyl oxidase)
- USF2 (upstream transcription factor 2, c-fos interacting)
- TMED7-TICAM2 (TMED7-TICAM2 readthrough)
- CCDC170 (coiled-coil domain containing 170)

Set: Luminal A Breast Carcinoma
Link: https://www.disgenet.org/browser/0/1/0/C3642345
